GO term: metal cation:monoatomic cation antiporter activity
Species: Rattus norvegicus
Database: Gene Ontology annotations
Description: Enables the transfer of a solute or solutes from one side of a membrane to the other according to the reaction: solute(out) + Na+(in) = solute(in) + Na+(out).
Identifier: GO:0140828
Parent terms: is a antiporter activity; is a metal ion transmembrane transporter activity
Child terms with annotated genes: calcium:monoatomic cation antiporter activity (14); solute:potassium antiporter activity (21); metal cation:proton antiporter activity (29); magnesium:sodium antiporter activity (2); sodium,bicarbonate:chloride antiporter activity (3)
Aspect: molecular function
Evidence codes: IEA electronic annotation

Genes annotated directly (2):
- Slc30a1 (solute carrier family 30 member 1): enables, IEA
- Slc30a10 (solute carrier family 30, member 10): enables, IEA

Further genes annotated to more specific terms (43):
Slc38a3 Slc9a2 Slc24a4 Chp1 Slc9a7 Slc9a1 Slc24a1 Slc9a9 Ghitm Slc4a9 Slc24a2 Letm1 Slc9a3 Slc11a1 Slc9c2 Slc17a7 Slc8b1 Chp2 Tmem65 Slc8a2 Slc30a2 Slc9a8 Slc9b2 Slc9a4 Slc4a10
Slc9a6 Slc30a5 Slc30a9 Slc24a5 Slc41a3 Slc8a3 Slc8a1 Slc4a8 Slc38a5 Slc9d1 Slc41a1 Slc9c1 Slc9a5 Slc24a3 Slc30a3 Slc30a4 Slc17a6 Slc30a8
